GOBP_REGULATION_OF_SMALL_MOLECULE_METABOLIC_PROCESS
Homo sapiens, MSigDB 2026.2.Hs, GO biological process

regulation of small molecule metabolic process

Exact source: GO:0062012

Members (327):
ABCB11, ABCD1, ABCD2, ABCG1, ABCG4, ACACB, ACADL, ACADM, ACADVL, ACMSD, ACTN3, ADCK2, ADCY10, ADCYAP1R1, ADIPOQ, ADIPOR1, ADM, AGT, AGTR1, AKR1C3, AKT1, AKT2, ALDOB, AMDHD2, ANGPTL4,
ANTKMT, APOA1, APOA4, APOA5, APOC1, APOC2, APOC3, APOE, APP, APPL2, AQP8, ARL2, ARNT, ARPP19, ARV1, ATCAY, ATP2B4, ATP5IF1, ATPSCKMT, AVP, AVPR1A, AVPR1B, BCKDK, BEND3, BGLAP,
BMP2, BMP5, BMP6, BRCA1, C1QTNF12, C1QTNF3, CAV1, CBFA2T3, CD244, CD74, CEACAM1, CES1, CH25H, CHLSN, CLCN2, CLK2, CLN3, COP1, CPT1A, CREB1, CRY1, CTDSPL2, CYP7A1, DAB2, DCAF5,
DDB1, DGAT2, DGKQ, DKK3, DKKL1, DNAJC30, DNM1L, DYRK2, EDN1, EDN2, EGR1, EIF6, ELOVL5, ENO1, EP300, EPHX2, EPM2AIP1, ERFE, ERLIN1, ERLIN2, ETFBKMT, FABP3, FABP5, FANCD2OS, FBP1,
FGF1, FGF19, FGFR4, FIS1, FLCN, FMO5, FOXK1, FOXK2, FOXO1, GAPDHS, GCG, GCK, GCKR, GDF15, GFI1, GGCX, GHSR, GIP, GIT1, GLS, GNAI1, GNB3, GNMT, GPER1, GPIHBP1,
GPLD1, GPR146, GPRC6A, GUCA1A, GUCA1ANB-GUCA1A, H6PD, HDAC4, HIF1A, HNF1A, HNF4A, IFNG, IGF1, IGF2, IL1B, IL4, INS, INSIG1, INSR, IRS1, IRS2, JMJD8, KAT2A, KAT2B, KIF12, KLHL25,
KPNB1, LACC1, LDLR, LDLRAP1, LHCGR, LONP2, LPCAT3, LPGAT1, MACROH2A1, MAP2K1, MAPK1, MARCHF6, MBTPS1, MBTPS2, ME1, ME2, MFSD2A, MID1IP1, MIR103A1, MIR107, MIR132, MIR182, MIR185, MIR204, MIR21,
MIR210, MIR27A, MIR27B, MIR30C1, MIR33A, MIR342, MIR548P, MIR675, MIR766, MIR96, MIR98, MLST8, MLXIPL, MLYCD, MST1, MTCL2, MTLN, MTOR, NCOA2, NCOR1, NDUFC2, NFKB1, NME1, NNMT, NR0B1,
NR1D1, NR1H2, NR1H3, NR1H4, NTSR1, NUPR1, OGT, P2RX7, P2RY1, P2RY6, PANK2, PAQR3, PARP1, PDK1, PDK2, PDK3, PDK4, PDP1, PDPR, PFKFB1, PFKFB2, PFKFB3, PFKFB4, PGK1, PGP,
PHKA1, PHKG2, PIBF1, PID1, PINK1, PLA2G3, PLAA, PLEK, PLIN5, PMAIP1, PPARA, PPARD, PPARG, PPARGC1A, PPP1CA, PPP1R3B, PPP1R3E, PPP2CA, PPTC7, PRKAA1, PRKAA2, PRKACA, PRKAG1, PRKAG2, PRKAG3,
PRKN, PRMT3, PROX1, PRXL2C, PSEN1, PTGS2, PTH, PTH1R, PTPN2, QKI, RD3, RDH10, REST, RORA, RORC, RPTOR, SCAP, SDHAF3, SEC14L2, SELENOS, SIK1, SIRT1, SIRT2, SIRT4, SIRT5,
SIRT6, SIRT7, SLC22A13, SLC2A6, SLC45A3, SLC4A4, SNAI1, SNAI2, SNCA, SORBS1, SOX9, SPHK2, SRC, SREBF1, SREBF2, STAR, STARD4, STAT3, STING1, TAFAZZIN, TCF7L2, TFF3, TIGAR, TMSB4X, TNF,
TP53, TPK1, TREM2, TRIB3, TRIM63, TSPO, TTC39B, TWIST1, TYSND1, UBR4, UCHL1, UGT1A1, UGT1A10, UGT1A3, UGT1A4, UGT1A6, UGT1A7, UGT1A8, UGT1A9, USP7, VCP, WDTC1, WNT4, ZBTB20, ZBTB7A,
ZFP92, ZNF692
